# mir377

Organism: Homo sapiens
Source: Harmonizome dataset GeneRIF Biological Term Annotations
Set type: biological term
Association: gene-biological term associations from literature-supported statements describing functions of genes
Measurement: association by literature curation

microRNA 377. microRNAs (miRNAs) are short (20-24 nt) non-coding RNAs that are involved in post-transcriptional regulation of gene expression in multicellular organisms by affecting both the stability and translation of mRNAs. miRNAs are transcribed by RNA polymerase II as part of capped and polyadenylated primary transcripts (pri-miRNAs) that can be either protein-coding or non-coding. The primary transcript is cleaved by the Drosha ribonuclease III enzyme to produce an approximately 70-nt stem-loop precursor miRNA (pre-miRNA), which is further cleaved by the cytoplasmic Dicer ribonuclease to generate the mature miRNA and antisense miRNA star (miRNA*) products. The mature miRNA is incorporated into a RNA-induced silencing complex (RISC), which recognizes target mRNAs through imperfect base pairing with the miRNA and most commonly results in translational inhibition or destabilization of the target mRNA. The RefSeq represents the predicted microRNA stem-loop. [provided by RefSeq, Sep 2009] (NCBI Entrez Gene Database, 494326)

Genes (5):
HOXA1 MIR145 MIR217 MIR377 MIRLET7A1
